# potassium ion leak channel activity

Organism: Canis lupus familiaris
Source: Gene Ontology annotations
Aspect: molecular function
Evidence codes: IBA biological aspect of ancestor; IEA electronic annotation

Enables the transport of a potassium ion across a membrane via a narrow pore channel that is open even in an unstimulated or 'resting' state.

Genes annotated directly (2):
- KCNK5 (potassium two pore domain channel subfamily K member 5): enables, IEA
- KCNK6 (potassium two pore domain channel subfamily K member 6): enables, IEA

Genes annotated directly: enables, IBA; IEA (12):
- KCNK4 (potassium two pore domain channel subfamily K member 4)
- KCNK3 (potassium two pore domain channel subfamily K member 3)
- KCNK7 (potassium two pore domain channel subfamily K member 7)
- KCNK10 (potassium two pore domain channel subfamily K member 10)
- KCNK15 (potassium two pore domain channel subfamily K member 15)
- KCNK13 (potassium two pore domain channel subfamily K member 13)
- KCNK12 (potassium two pore domain channel subfamily K member 12)
- KCNK16 (potassium two pore domain channel subfamily K member 16)
- KCNK1 (potassium two pore domain channel subfamily K member 1)
- KCNK18 (potassium two pore domain channel subfamily K member 18)
- KCNK9 (potassium two pore domain channel subfamily K member 9)
- KCNK17 (potassium two pore domain channel subfamily K member 17)

Identifier: GO:0022841
Parent terms: is a potassium channel activity; is a leak channel activity
